negative regulation of cell activation
Sus scrofa, Gene Ontology annotations

Any process that stops, prevents, or reduces the frequency, rate or extent of cell activation.

Identifier: GO:0050866
Synonyms: down regulation of cell activation; down-regulation of cell activation; downregulation of cell activation
Parent terms: is a negative regulation of cellular process; is a regulation of cell activation; is a negative regulation of multicellular organismal process
Regulates: negatively regulates cell activation
Child terms with annotated genes: negative regulation of leukocyte activation (86); negative regulation of platelet activation (10); negative regulation of astrocyte activation (2)
Aspect: biological process
Evidence codes: IEA electronic annotation

Genes annotated directly (2):
- TREM2 (triggering receptor expressed on myeloid cells 2): involved in, IEA
- EMILIN1 (elastin microfibril interfacer 1): involved in, IEA

Further genes annotated to more specific terms (96):
- A0A8W4FF84
- ADAMTS18 (ADAM metallopeptidase with thrombospondin type 1 motif 18)
- ALOX12 (arachidonate 12-lipoxygenase, 12S type)
- ANXA1 (annexin A1)
- APOE (apolipoprotein E)
- ARG1 (arginase 1)
- ARG2 (arginase 2)
- ASCL2 (achaete-scute family bHLH transcription factor 2)
- ATM (ATM serine/threonine kinase)
- BPI (bactericidal permeability increasing protein)
- C1QTNF1 (C1q and TNF related 1)
- CBFB (core-binding factor subunit beta)
- CBL (Cbl proto-oncogene)
- CD200 (CD200 molecule)
- CD274 (CD274 molecule)
- CD69 (CD69 molecule)
- CD84 (CD84 molecule)
- CD9 (CD9 molecule)
- CLNK (cytokine dependent hematopoietic cell linker)
- CST7 (cystatin F)
- CTLA4 (cytotoxic T-lymphocyte associated protein 4)
- DAPL1 (death associated protein like 1)
- DLG5 (discs large MAGUK scaffold protein 5)
- DUSP3 (dual specificity phosphatase 3)
- ENPP3 (ectonucleotide pyrophosphatase/phosphodiesterase 3)
- FAM76B (family with sequence similarity 76 member B)
- FER (FER tyrosine kinase)
- FGL1 (fibrinogen like 1)
- FGR (FGR proto-oncogene, Src family tyrosine kinase)
- FN1 (fibronectin 1)
- FOXJ1 (forkhead box J1)
- FOXP3 (forkhead box P3)
- FYN (FYN proto-oncogene, Src family tyrosine kinase)
- GLI3 (GLI family zinc finger 3)
- GLMN (glomulin, FKBP associated protein)
- GPER1 (G protein-coupled estrogen receptor 1)
- GPNMB (glycoprotein nmb)
- HAVCR2 (hepatitis A virus cellular receptor 2)
- HFE (homeostatic iron regulator)
- IFNB1 (interferon beta 1)
- IHH (Indian hedgehog signaling molecule)
- IL2 (interleukin 2)
- IL29 (interleukin 29 (interferon, lambda 1))
- IRF1 (interferon regulatory factor 1)
- JAK3 (Janus kinase 3)
- LAG3 (lymphocyte activating 3)
- LAPTM5 (lysosomal protein transmembrane 5)
- LAX1 (lymphocyte transmembrane adaptor 1)
- LGALS9 (galectin 9)
- LOC100517427
- LOXL3 (lysyl oxidase like 3)
- MDK (midkine)
- MNDA (myeloid cell nuclear differentiation antigen)
- NR1D1 (nuclear receptor subfamily 1 group D member 1)
- NR1H3 (nuclear receptor subfamily 1 group H member 3)
- PAG1 (phosphoprotein membrane anchor with glycosphingolipid microdomains 1)
- PARP3 (poly(ADP-ribose) polymerase family member 3)
- PDCD1 (programmed cell death 1)
- PDCD1LG2 (programmed cell death 1 ligand 2)
- PDGFB (platelet derived growth factor subunit B)
- PDGFRA (platelet derived growth factor receptor alpha)
- PLA2G2A (phospholipase A2 group IIA)
- PLA2G2D (phospholipase A2 group IID)
- PLA2G2F (phospholipase A2 group IIF)
- PLA2G5 (phospholipase A2 group V)
- PRKAR1A (protein kinase cAMP-dependent type I regulatory subunit alpha)
- PTPN11 (protein tyrosine phosphatase non-receptor type 11)
- PTPN22 (protein tyrosine phosphatase non-receptor type 22)
- PTPN6 (protein tyrosine phosphatase non-receptor type 6)
- RC3H1 (ring finger and CCCH-type domains 1)
- RC3H2 (ring finger and CCCH-type domains 2)
- RUNX3 (RUNX family transcription factor 3)
- SAMSN1 (SAM domain, SH3 domain and nuclear localization signals 1)
- SCRIB (scribble planar cell polarity protein)
- SERPINE2 (serpin family E member 2)
- SFRP1 (secreted frizzled related protein 1)
- SH2B3 (SH2B adaptor protein 3)
- SMAD7 (SMAD family member 7)
- SOX11 (SRY-box transcription factor 11)
- SRC (SRC proto-oncogene, non-receptor tyrosine kinase)
- STAT5A (signal transducer and activator of transcription 5A)
- TAFA3 (TAFA chemokine like family member 3)
- TBX21 (T-box transcription factor 21)
- TIGIT (T cell immunoreceptor with Ig and ITIM domains)
- TIPE2 (TNF alpha induced protein 8 like 2)
- TMEM131L (transmembrane 131 like)
- TMX1 (thioredoxin related transmembrane protein 1)
- TNFAIP3 (TNF alpha induced protein 3)
- TNFRSF13B (TNF receptor superfamily member 13B)
- TYROBP (transmembrane immune signaling adaptor TYROBP)
- UFL1 (UFM1 specific ligase 1)
- VSIG4 (V-set and immunoglobulin domain containing 4)
- VSIR (V-set immunoregulatory receptor)
- VTCN1 (V-set domain containing T cell activation inhibitor 1)
- ZBTB7B (zinc finger and BTB domain containing 7B)
- ZC3H8 (zinc finger CCCH-type containing 8)
